# GO0010906 regulation of glucose metabolic process

Organism: Homo sapiens
Source: miEAA, miRWalk GO mature

microRNAs (25):
hsa-miR-199a-5p, hsa-miR-181b-5p, hsa-miR-375-3p, hsa-miR-128-3p, hsa-let-7c-5p, hsa-miR-192-5p, hsa-miR-7-5p, hsa-miR-140-5p, hsa-miR-34a-5p, hsa-miR-215-5p, hsa-miR-181a-5p, hsa-miR-132-3p, hsa-miR-181c-5p, hsa-miR-138-5p, hsa-miR-335-5p, hsa-miR-331-3p, hsa-miR-9-5p, hsa-miR-449b-5p, hsa-miR-125b-5p, hsa-miR-26b-5p, hsa-miR-449a, hsa-miR-17-5p, hsa-miR-217-5p, hsa-miR-216a-5p, hsa-miR-124-3p
